# miRNA transcription

Organism: Mus musculus
Source: Gene Ontology annotations
Aspect: biological process
Evidence codes: IEA electronic annotation; IMP mutant phenotype

The cellular synthesis of microRNA (miRNA) transcripts. MicroRNA genes are synthesized as primary (pri) miRNA transcripts and subsequently processed to produce the ~22nt miRNAs that function in gene regulation.

Genes annotated directly (3):
- Ddx43 (DEAD box helicase 43): involved in, IEA
- Ddx5 (DEAD box helicase 5): involved in, IMP PMID:24910439; IEA
- Ddx17 (DEAD box helicase 17): involved in, IMP PMID:24910439; IEA

Identifier: GO:0061614
Synonyms: microRNA gene transcription; miRNA gene transcription; pri-miRNA transcription by RNA polymerase II; pri-miRNA transcription from RNA polymerase II promoter; primary miRNA gene transcription
Parent terms: is a DNA-templated transcription; is a miRNA metabolic process
